# PMC7897682-Table 4.xlsx-S4E - CD14 Monocytes And THP1-Unnamed 2 GLI2

Organism: Homo sapiens
Source: Enrichr library Rummagene transcription factors
Set type: gene sets mined from supplementary tables of open-access papers
Resource: https://rummagene.com/

Genes (368):
ADAM15, ABCC3, EEF2, BST2, RDX, SIGLEC10, DAG1, CLEC5A, NOTCH1, TMEM179B, CD276, CYBB, SRC, IL2RG, LAIR1, LY75, SUSD1, FASN, PTGFRN, VLDLR, ATP13A3, ITGB1, PPIA, LRRC8C, TUBB4B,
MSN, SEMA4A, PDGFRB, IL3RA, SPPL2A, SIGLEC14, CCRL2, SLC6A6, TLN1, EPHB2, SELPLG, ERP44, CD244, LGALS1, PTPRC, APP, ADAM17, GAPDH, VWF, NOTCH2, CPM, RAC2, ABCC4, FZD7, LRP1,
INSR, PLAUR, PDIA6, GGT1, ABCC1, HSPA8, FAM234A, ATP2B4, SLCO3A1, ICOSLG, MMP14, IGSF3, ATP2B1, TNFRSF14, BST1, STAB1, EZR, SLC12A7, APOC3, CD36, SIGLEC11, HSP90AA4P, SIGLEC24P, SLC8A1, STK10,
LAMP1, SLC1A3, LRRC8D, CES1P1, TMEM123, ACTC1, SEMA4D, LMAN2, APLP2, ENG, NRP1, ANXA1, NCSTN, ITGA2, GNB2, CD99, IQGAP1, GNAI2, EMB, ITGA5, FZD1, THBD, NECTIN2, FCGR2A, TLR2,
FLVCR1, COMT, ENTPD1, SLAMF6, STOM, CXCR4, CD84, PVR, AHNAK, CLIC1, SEMA4C, TREM1, VSIR, APOH, P2RY2, ITGAL, CD300A, SLC4A2, LILRA2, CMTM6, CDC50A, ITGAX, SIGLECL1, LILRA4, GGTLC3,
ANXA2P2, PECAM1, SIGLEC5, SLC2A14, SLC52A2, CD1D, FLNA, SIRPA, SIGLEC16, CD86, GGT2P, PSAP, CCT3, SLCO4A1, SLC7A11, P2RX7, TRPV2, SIGLEC1, SLC5A3, HLA-DRB3, HLA-DRA, TMC8, BSG, ATP5F1B, SEMA4B,
ANXA2, GPR183, ATP1B1, LILRB5, SPPL2B, TMEM63B, TLR6, CD63, P4HB, BTN2A1, TUBA4A, SLC2A3, ORAI1, SLC7A6, ABCA1, CD226, SLC2A9, IL6R, CD14, LILRA6, PLP2, IL13RA1, HSP90AB3P, SLC3A2, SLC2A1,
ENO1, IL17RA, CD38, ATP11A, PIEZO1, ECE1, GGT3P, CD53, CD46, CSF2RA, PRNP, SIRPG, HSP90AB1, PKM, ATP1A1, PTPRE, IGSF8, GLG1, BMPR2, SLC12A9, RAC1, FCGR1A, ITGA6, HSPA5, CSF1R,
LILRB2, SLC43A2, GALNT1, YWHAZ, CD40, C5AR1, ITGB5, LAMP2, CNNM3, BTN2A3P, PRDX1, LRRC25, GGTLC2, HLA-DQB1, CD48, UBC, SLC7A5, PLXNC1, SLC22A4, TF, ADCY7, ITGB2, NPTN, CD74, CADM1,
ADAM10, PTPRA, LILRA3, SLC52A1, ANPEP, EVI2B, HSP90B2P, MILR1, SLC44A2, SIRPB1, PLXND1, ITGAV, FAS, IGF2R, SLC44A1, IL2RA, HLA-DQB2, CLEC12A, CR1L, CAP1, TSPAN31, HSP90B1, CD47, CPD, TTYH3,
CD101, EPHA2, GPR84, LAIR2, LRP8, M6PR, SLC12A4, PLXNA1, PDIA3, TLR4, MYO1G, IL1RAP, DPP4, RELT, PLXNB2, F13A1, ANTXR2, CD93, FCGR1BP, SLC6A8, LY75-CD302, ANO6, S100A4, ATP1B3, CD300LF,
TSPAN14, LTF, HLA-DRB5, LILRB1, ADAM9, MMP15, GGTLC1, CALR, ADGRE2, CD300C, TFRC, CES1, CDH2, HLA-DRB4, CD33, F5, SCARF1, LILRA1, HLA-DRB1, S1PR4, SIGLEC6, IFNGR1, MDH2, CNNM4, PACC1,
SLC12A6, MYH10, TPCN1, STEAP3, GNA13, NCAM1, TNFRSF1B, CD274, TGOLN2, LDLR, SORL1, ADGRL3, SFN, HSPD1, F11R, ICAM2, PTPRJ, JAM3, VIM, GYPC, ATRN, CD151, CD55, CD34, COPA,
SLC1A5, LYN, ALCAM, CD44, PTK7, ITGA4, BTN2A2, LCP1, FCGR2B, CR1, HSP90AA1, SLC30A1, CFL1, SPN, MCEMP1, ACTB, GNA15, SLC25A3, PRDX4, ICAM1, ATP2A2, CXCR2, SLC43A3, IL27RA, CLTC,
SLC25A5, CD82, GNAI3, SNAP23, FGFR1, CD69, JAK1, MYH9, LNPEP, CLDND1, KIT, ITGAM, CD59, ADGRE5, FCGR2C, IFNAR1, FCER1G, SLC39A8

Study: PMC7897682
